Organism: Homo sapiens
Source: DSigDB
Evidence: PubChem bioassay activity

Targets (4):
- CYP1A2 (cytochrome P450 family 1 subfamily A member 2)
- CYP2D6 (cytochrome P450 family 2 subfamily D member 6 (gene/pseudogene)): Potency 7.9433 uM
- DRD1 (dopamine receptor D1): Potency 1.122 uM
- HTR6 (5-hydroxytryptamine receptor 6)

Compound: amitriptyline
